Disease: lymphopenia
Species: Drosophila melanogaster
Database: Alliance of Genome Resources disease annotations
Description: A leukopenia that is the condition of having an abnormally low level of lymphocytes in the blood.
Identifier: DOID:614
Synonyms: DECREASED TOTAL LYMPHOCYTE COUNT; lymphocytopenia; lymphocytopenias; lymphopenias
Parent terms: is a primary immunodeficiency disease; is a leukopenia
Child terms with annotated genes: X-linked immunodeficiency with magnesium defect, Epstein-Barr virus infection, and neoplasia (1); Wiskott-Aldrich syndrome (4)
Evidence codes: IEA electronic annotation

Associated genes (1):
- Vav (Vav guanine nucleotide exchange factor): marker via orthology, IEA based on Vav1 (Rno)

Further genes annotated to more specific terms (5):
SWIP, WASp, Ostgamma, Vrp1, FoxP
